# ZNF821 (zinc finger protein 821)

Organism: Homo sapiens
Source: ChEA3, Enrichr query co-occurrence library
Content: the 300 genes that most often appear with the factor in gene lists submitted for enrichment analysis

Co-occurring genes (299):
EGR1, BHLHE40, HOOK2, NCOA3, ITM2C, DDIT4, HHAT, PXDN, ID2, FOS, LRIG1, SMIM29, CTDSP2, PDPK1, COLEC11, CHD6, TRAF3, RGS2, MRTFA, TP53INP1, TSC22D3, PKN1, DPYSL2, TSC22D1, GDF15,
CELSR1, PTP4A3, CDKN1A, CXCR4, PGF, ABCA1, SLC7A5, YPEL2, GNPDA1, VEGFA, CCNG2, PRNP, DUSP12, FYN, HOOK1, SGK1, AURKB, MXD4, PFKFB3, GADD45A, ZFHX3, CKB, JUNB, DDOST, JUN,
PLPPR3, EFNA2, TM7SF2, GADD45B, BTG2, FANCA, MLF2, THBS3, GABARAPL1, SOX4, CACNB3, SERPINB8, THBS1, FGFR1, SMAD3, SOCS2, NDRG1, TGIF1, CXXC5, RARA, MARCKSL1, YPEL3, NR4A1, KDM5B, ATF3,
GATD3, ULK1, GSE1, PHF21A, TENT5C, DHRS3, CHEK2, DDIT3, ID1, ST3GAL5, FBXO32, NEURL1, BMF, RHOB, ARID5B, DBN1, BTG1, EGR3, IFIT2, TP53INP2, PRDM1, MYC, H1-0, DDR2, HECA,
TRIB3, TLE2, NEDD4L, NREP, CACNA1A, DUSP6, DDAH2, SMAD7, PPP1R15A, PIGU, SESN1, BBC3, ZBTB16, PCDHB16, KLF6, ABCA3, BMAL1, GADD45G, BCL6, VSIG2, ZFP36, ADM, ENO2, LDLR, ZBTB20,
KLHL24, ISG20, MDK, PRKCSH, ING4, BCL3, PTPRS, INSIG1, MAPRE3, ASNS, SLC38A1, ID3, MEX3A, HMOX1, MELTF, SESN2, FOSB, POLR1G, CSRNP1, NFIL3, KIF5C, TXNIP, STC2, OSER1, ABCB1,
TCF7L2, BAZ2B, GPSM1, GBP2, MXD1, GC, IP6K2, JUP, CBLB, ZNF395, SMARCD3, FSCN1, DHX8, IER2, SLC22A17, SRC, JAG1, MRPS12, EGR2, PGAP3, IGFBP2, SERPINE2, NIBAN1, KLF4, H1-10,
TUBB3, POLR2D, CIRBP, CORO1A, CITED2, PLXNB2, BCL7A, ENC1, KLF10, ATOSA, SLC43A2, CD44, JARID2, GSN, RALGDS, MTHFR, AGRN, FZD9, DLEC1, HERPUD1, TNFAIP3, JUND, RERE, SLC2A3, CLSTN3,
PALM, ARRDC3, PPFIBP2, FAM117A, EVL, ACTN1, BAMBI, ZNF362, OPTN, VGLL4, NAV2, PHLDA1, SLC1A4, FZD2, FADS1, KAT6B, SATB1, IER3, KIAA0513, KCNMB3, TRIM2, ADGRG1, ZMIZ1, CREM, MXI1,
FN1, CAMK1D, EFNA1, NFIB, ZNF467, ZNF428, IRS2, RASSF2, NR4A2, TINAGL1, RAP1GAP, CLIP2, IRF7, SMPD3, PCBP4, TLE4, SBK1, HES6, ZMYND8, PBXIP1, SLC1A5, DUSP4, IRF2BPL, LFNG, LTBP2,
SRCAP, LGALSL, ZNF48, EHD1, MYCBP2, SMOX, TIPARP, PIK3R3, ERRFI1, GPT2, CHD3, MRC2, ELL2, ZHX2, MAFF, RPS6KA2, KIFC3, RGS16, SHF, PLEKHO1, ABTB1, VIPR1, XBP1P1, TRIB1, TP53I11,
IRS1, NPPC, NAPSA, CDK19, GCH1, TUBA1A, TNK2, HBEGF, ITGA6, AUTS2, CADPS2, HDAC11, SIX5, PKM, PIK3IP1, CALCOCO1, RAB40C, BAIAP2, NCOR2, VIM, BAG3, RASA3, PLXNB1, LGALS12
